Organism: Homo sapiens
Source: Enrichr library Rummagene transcription factors
Set type: gene sets mined from supplementary tables of open-access papers
Resource: https://rummagene.com/

Genes (40):
CCZ1B CARD9 TFPI2 IL1RAP PLCL2 EBF2 ARHGAP20 F2R KCNIP3 KCNJ10 ABCA1 PTGS2 CCZ1 CACNA2D4 SLC49A3 MFAP3L CHAC1 CLGN B3GNT5 TRNP1 HIC1 MILR1 F2RL2 FCRLB ADGRA2
EMILIN2 SLC39A8 IGF2BP1 PCED1B CCIN SOX30 GREM1 DDIT4 STXBP6 LUZP2 SOD3 MYOCD EPHB1 RDH10 MVD

Gene set: PMC10291819-13287 2023 3380 MOESM9 ESM.pdf-13-ETS2 ETS2
Study: PMC10291819
